Organism: Homo sapiens
Source: miEAA, KEGG mature

microRNAs (1132):
hsa-miR-7843-3p, hsa-miR-18a-3p, hsa-miR-5197-3p, hsa-miR-6715a-3p, hsa-miR-200b-3p, hsa-miR-524-5p, hsa-miR-6513-3p, hsa-miR-1249-3p, hsa-miR-20a-5p, hsa-miR-29a-3p, hsa-miR-6514-5p, hsa-miR-640, hsa-miR-186-5p, hsa-miR-1915-3p, hsa-miR-4646-5p, hsa-miR-1256, hsa-miR-4695-3p, hsa-miR-5003-3p, hsa-miR-33b-5p, hsa-miR-3202, hsa-miR-483-3p, hsa-miR-6777-5p, hsa-miR-26a-5p, hsa-miR-6133, hsa-miR-4433b-3p,
hsa-miR-1305, hsa-miR-548ah-3p, hsa-miR-1343-3p, hsa-miR-513c-3p, hsa-miR-4745-5p, hsa-miR-143-3p, hsa-miR-4711-5p, hsa-miR-6890-3p, hsa-miR-196b-3p, hsa-miR-3942-3p, hsa-miR-7155-5p, hsa-miR-6126, hsa-miR-4740-3p, hsa-miR-219b-3p, hsa-miR-454-3p, hsa-miR-4295, hsa-miR-8073, hsa-miR-6794-5p, hsa-miR-6881-3p, hsa-miR-5087, hsa-miR-186-3p, hsa-miR-4772-3p, hsa-miR-6817-5p, hsa-miR-125a-5p, hsa-miR-361-5p,
hsa-miR-5100, hsa-miR-8063, hsa-miR-6077, hsa-miR-193b-5p, hsa-miR-6731-5p, hsa-miR-7113-3p, hsa-miR-3064-3p, hsa-miR-136-3p, hsa-miR-6860, hsa-miR-378a-3p, hsa-miR-3149, hsa-miR-4466, hsa-miR-136-5p, hsa-miR-4475, hsa-miR-218-1-3p, hsa-miR-455-5p, hsa-miR-3666, hsa-miR-122b-5p, hsa-miR-5088-5p, hsa-miR-5582-3p, hsa-miR-6783-5p, hsa-miR-16-2-3p, hsa-miR-6778-3p, hsa-miR-3158-3p, hsa-miR-5585-3p,
hsa-miR-4705, hsa-miR-1-3p, hsa-miR-3663-5p, hsa-miR-497-5p, hsa-miR-181b-5p, hsa-miR-651-3p, hsa-miR-575, hsa-miR-33a-3p, hsa-miR-146b-3p, hsa-miR-6510-5p, hsa-miR-181d-5p, hsa-miR-4446-3p, hsa-miR-889-3p, hsa-miR-519d-3p, hsa-miR-335-3p, hsa-miR-27a-3p, hsa-miR-8082, hsa-miR-106b-5p, hsa-miR-488-3p, hsa-miR-6088, hsa-miR-155-5p, hsa-miR-4753-3p, hsa-miR-4789-5p, hsa-miR-1227-3p, hsa-miR-6787-3p,
hsa-miR-504-5p, hsa-miR-4687-5p, hsa-miR-1257, hsa-miR-4481, hsa-miR-3659, hsa-miR-4761-3p, hsa-miR-6792-5p, hsa-let-7f-5p, hsa-miR-874-3p, hsa-miR-4786-3p, hsa-miR-1250-3p, hsa-miR-599, hsa-miR-1304-5p, hsa-miR-6501-5p, hsa-miR-377-5p, hsa-miR-1199-5p, hsa-miR-4685-3p, hsa-miR-4639-5p, hsa-miR-4785, hsa-miR-4755-3p, hsa-miR-3612, hsa-miR-6870-5p, hsa-miR-192-5p, hsa-miR-6889-5p, hsa-miR-1285-3p,
hsa-miR-4433a-3p, hsa-miR-4685-5p, hsa-miR-4638-5p, hsa-miR-4644, hsa-miR-4533, hsa-miR-144-3p, hsa-miR-1976, hsa-miR-4441, hsa-miR-365a-3p, hsa-miR-4490, hsa-miR-130b-3p, hsa-miR-4782-5p, hsa-miR-2682-5p, hsa-miR-6753-5p, hsa-miR-608, hsa-miR-3136-5p, hsa-miR-185-5p, hsa-miR-4701-3p, hsa-miR-520c-3p, hsa-miR-1912-3p, hsa-miR-3173-5p, hsa-miR-4727-5p, hsa-miR-511-3p, hsa-miR-20b-5p, hsa-miR-7106-5p,
hsa-miR-466, hsa-miR-3622a-3p, hsa-miR-4755-5p, hsa-miR-3609, hsa-miR-4707-5p, hsa-miR-1275, hsa-miR-582-5p, hsa-miR-3925-5p, hsa-miR-6780b-5p, hsa-miR-367-3p, hsa-miR-5195-3p, hsa-miR-5579-5p, hsa-miR-320e, hsa-miR-4312, hsa-miR-4726-3p, hsa-miR-548az-3p, hsa-miR-1185-2-3p, hsa-miR-5006-5p, hsa-miR-548az-5p, hsa-miR-629-5p, hsa-miR-3941, hsa-miR-6754-5p, hsa-miR-182-5p, hsa-miR-520e-3p, hsa-miR-877-3p,
hsa-miR-548c-3p, hsa-miR-509-5p, hsa-miR-548n, hsa-miR-6837-3p, hsa-miR-6508-5p, hsa-miR-4423-5p, hsa-miR-4778-5p, hsa-miR-3121-3p, hsa-miR-370-3p, hsa-miR-548x-5p, hsa-miR-376a-2-5p, hsa-miR-4668-3p, hsa-miR-5586-5p, hsa-miR-1237-3p, hsa-miR-181c-5p, hsa-miR-548e-3p, hsa-miR-340-5p, hsa-miR-7978, hsa-miR-1226-3p, hsa-miR-3929, hsa-miR-372-3p, hsa-miR-449b-5p, hsa-miR-2276-5p, hsa-miR-6838-3p, hsa-miR-1827,
hsa-miR-544a, hsa-miR-519a-5p, hsa-miR-6892-3p, hsa-miR-616-5p, hsa-miR-5581-5p, hsa-miR-3158-5p, hsa-miR-3611, hsa-miR-4525, hsa-miR-6892-5p, hsa-miR-627-5p, hsa-miR-125b-2-3p, hsa-miR-2392, hsa-miR-512-3p, hsa-miR-6763-3p, hsa-miR-620, hsa-miR-381-3p, hsa-miR-1295b-3p, hsa-miR-562, hsa-miR-3606-3p, hsa-miR-3174, hsa-miR-4707-3p, hsa-miR-937-5p, hsa-miR-6745, hsa-miR-1279, hsa-miR-8485,
hsa-miR-101-3p, hsa-miR-6722-5p, hsa-miR-3679-3p, hsa-miR-6872-3p, hsa-miR-6749-3p, hsa-miR-6130, hsa-miR-4290, hsa-miR-23a-3p, hsa-miR-3614-5p, hsa-miR-6760-3p, hsa-miR-550b-2-5p, hsa-miR-4536-3p, hsa-miR-5189-5p, hsa-miR-6727-3p, hsa-miR-630, hsa-miR-548b-3p, hsa-miR-7107-5p, hsa-miR-548bb-3p, hsa-miR-28-3p, hsa-miR-4519, hsa-miR-498-5p, hsa-miR-195-5p, hsa-miR-675-5p, hsa-miR-4317, hsa-miR-6758-5p,
hsa-miR-939-3p, hsa-miR-7150, hsa-miR-1244, hsa-miR-4282, hsa-miR-548au-3p, hsa-miR-4270, hsa-miR-4775, hsa-miR-96-5p, hsa-miR-1231, hsa-miR-518e-5p, hsa-miR-6085, hsa-miR-106b-3p, hsa-miR-185-3p, hsa-miR-492, hsa-miR-506-5p, hsa-miR-890, hsa-miR-5698, hsa-miR-507, hsa-miR-6823-5p, hsa-miR-4435, hsa-miR-7844-5p, hsa-miR-6780a-5p, hsa-miR-3124-3p, hsa-miR-508-5p, hsa-miR-3200-5p,
hsa-miR-657, hsa-miR-5699-3p, hsa-miR-3672, hsa-miR-3613-3p, hsa-miR-377-3p, hsa-miR-3123, hsa-miR-4320, hsa-miR-523-5p, hsa-miR-6794-3p, hsa-miR-1468-3p, hsa-miR-4735-5p, hsa-miR-6134, hsa-miR-8067, hsa-miR-6891-5p, hsa-miR-665, hsa-miR-4796-3p, hsa-miR-1299, hsa-miR-127-5p, hsa-miR-4749-3p, hsa-miR-6748-5p, hsa-miR-4666a-5p, hsa-miR-6805-3p, hsa-miR-6807-5p, hsa-miR-3133, hsa-miR-331-3p,
hsa-miR-2277-3p, hsa-miR-5697, hsa-miR-1252-5p, hsa-miR-519c-3p, hsa-miR-6741-3p, hsa-miR-4272, hsa-miR-6752-3p, hsa-miR-6128, hsa-miR-215-5p, hsa-miR-6500-3p, hsa-miR-484, hsa-miR-2054, hsa-miR-542-3p, hsa-miR-3134, hsa-miR-146b-5p, hsa-miR-3118, hsa-miR-633, hsa-miR-4254, hsa-miR-544b, hsa-miR-4258, hsa-miR-744-5p, hsa-miR-6514-3p, hsa-miR-27b-3p, hsa-miR-32-5p, hsa-miR-373-5p,
hsa-miR-1236-3p, hsa-miR-30c-5p, hsa-miR-4439, hsa-miR-3170, hsa-miR-4731-5p, hsa-miR-423-5p, hsa-miR-4683, hsa-miR-26b-5p, hsa-miR-153-5p, hsa-miR-6751-3p, hsa-miR-6872-5p, hsa-miR-373-3p, hsa-miR-7111-5p, hsa-miR-6785-5p, hsa-miR-4271, hsa-miR-4693-3p, hsa-miR-1910-3p, hsa-miR-142-3p, hsa-miR-1323, hsa-miR-190b-5p, hsa-miR-548a-3p, hsa-miR-3136-3p, hsa-miR-518f-5p, hsa-miR-6756-3p, hsa-miR-130b-5p,
hsa-miR-330-5p, hsa-miR-548t-5p, hsa-let-7a-3p, hsa-miR-3125, hsa-miR-5193, hsa-miR-6825-5p, hsa-miR-521, hsa-miR-3190-3p, hsa-miR-23c, hsa-miR-548m, hsa-let-7b-3p, hsa-miR-6068, hsa-miR-4524a-3p, hsa-miR-1262, hsa-miR-4482-3p, hsa-miR-6838-5p, hsa-miR-4469, hsa-miR-6815-3p, hsa-miR-150-5p, hsa-miR-587, hsa-miR-548z, hsa-miR-1234-3p, hsa-miR-4765, hsa-miR-6871-3p, hsa-miR-4465,
hsa-miR-4739, hsa-miR-3685, hsa-miR-4784, hsa-miR-3188, hsa-miR-6788-5p, hsa-miR-6882-5p, hsa-miR-561-3p, hsa-miR-4709-5p, hsa-miR-30b-5p, hsa-miR-6883-5p, hsa-miR-6840-3p, hsa-miR-6844, hsa-miR-548e-5p, hsa-miR-4252, hsa-let-7f-2-3p, hsa-miR-1301-3p, hsa-miR-1276, hsa-miR-3135b, hsa-miR-34a-5p, hsa-miR-1247-3p, hsa-miR-34c-3p, hsa-miR-5586-3p, hsa-miR-6756-5p, hsa-miR-1286, hsa-miR-676-5p,
hsa-miR-1296-5p, hsa-miR-128-3p, hsa-miR-550a-3-5p, hsa-miR-4763-3p, hsa-miR-4749-5p, hsa-miR-7151-3p, hsa-miR-6771-5p, hsa-miR-519c-5p, hsa-miR-3654, hsa-miR-1284, hsa-miR-1281, hsa-miR-6880-5p, hsa-miR-518d-5p, hsa-miR-15b-5p, hsa-miR-4699-3p, hsa-miR-125a-3p, hsa-miR-6850-5p, hsa-miR-196a-5p, hsa-miR-374a-3p, hsa-miR-4651, hsa-miR-3667-3p, hsa-miR-642a-5p, hsa-miR-6865-5p, hsa-miR-5701, hsa-miR-650,
hsa-miR-6816-3p, hsa-miR-429, hsa-miR-4534, hsa-miR-301b-3p, hsa-miR-320a-3p, hsa-miR-7977, hsa-miR-4649-3p, hsa-miR-17-5p, hsa-miR-5682, hsa-miR-4657, hsa-miR-4529-5p, hsa-miR-4650-3p, hsa-miR-8075, hsa-miR-6813-5p, hsa-miR-3714, hsa-miR-5702, hsa-miR-4275, hsa-miR-1260b, hsa-miR-24-3p, hsa-miR-550a-5p, hsa-miR-200c-3p, hsa-miR-194-3p, hsa-miR-766-3p, hsa-miR-7515, hsa-miR-4513,
hsa-miR-6839-3p, hsa-miR-342-3p, hsa-miR-374c-3p, hsa-miR-7703, hsa-miR-510-5p, hsa-miR-6516-3p, hsa-miR-548as-3p, hsa-miR-3684, hsa-miR-4267, hsa-miR-539-5p, hsa-miR-6742-5p, hsa-miR-4777-5p, hsa-miR-383-3p, hsa-miR-10a-5p, hsa-miR-3194-3p, hsa-miR-297, hsa-miR-548ac, hsa-miR-4719, hsa-miR-589-5p, hsa-miR-3144-3p, hsa-miR-214-3p, hsa-miR-1293, hsa-miR-519d-5p, hsa-miR-3926, hsa-miR-338-5p,
hsa-miR-4791, hsa-miR-4318, hsa-miR-4537, hsa-miR-203a-5p, hsa-miR-3689a-3p, hsa-miR-6859-5p, hsa-miR-509-3-5p, hsa-miR-3173-3p, hsa-miR-4438, hsa-miR-6512-3p, hsa-miR-5587-3p, hsa-miR-548o-3p, hsa-miR-5584-3p, hsa-miR-4793-3p, hsa-miR-4491, hsa-miR-548q, hsa-miR-4747-5p, hsa-miR-548f-3p, hsa-miR-6501-3p, hsa-miR-4430, hsa-miR-372-5p, hsa-miR-6776-5p, hsa-miR-3155b, hsa-miR-4764-3p, hsa-miR-4266,
hsa-miR-519b-5p, hsa-miR-5089-3p, hsa-miR-6856-5p, hsa-miR-96-3p, hsa-miR-652-3p, hsa-miR-7847-3p, hsa-miR-515-5p, hsa-miR-7702, hsa-miR-4732-3p, hsa-miR-449c-5p, hsa-miR-8079, hsa-miR-940, hsa-miR-3914, hsa-miR-4464, hsa-miR-34b-5p, hsa-miR-514b-5p, hsa-miR-4423-3p, hsa-miR-3973, hsa-miR-449a, hsa-miR-3688-5p, hsa-miR-302a-3p, hsa-miR-4722-5p, hsa-miR-4477a, hsa-miR-181a-5p, hsa-miR-548s,
hsa-miR-5706, hsa-miR-3135a, hsa-miR-1249-5p, hsa-miR-4325, hsa-miR-3622b-3p, hsa-miR-6826-3p, hsa-miR-3127-3p, hsa-miR-548aj-5p, hsa-miR-3150b-3p, hsa-miR-6511a-5p, hsa-miR-631, hsa-miR-4635, hsa-miR-454-5p, hsa-miR-6771-3p, hsa-miR-944, hsa-miR-6868-5p, hsa-miR-139-5p, hsa-miR-4501, hsa-miR-548g-5p, hsa-miR-6882-3p, hsa-miR-3922-3p, hsa-miR-6504-3p, hsa-miR-4436b-5p, hsa-miR-140-3p, hsa-miR-324-3p,
hsa-miR-4324, hsa-miR-548ae-3p, hsa-miR-2467-3p, hsa-miR-642b-5p, hsa-miR-7-1-3p, hsa-miR-519a-3p, hsa-miR-1248, hsa-miR-4786-5p, hsa-miR-548ar-3p, hsa-miR-19b-3p, hsa-miR-6730-3p, hsa-miR-6129, hsa-miR-6781-3p, hsa-miR-4319, hsa-miR-6505-3p, hsa-miR-8083, hsa-miR-4418, hsa-miR-30d-5p, hsa-let-7a-5p, hsa-miR-7153-5p, hsa-let-7f-1-3p, hsa-miR-619-5p, hsa-miR-548aq-3p, hsa-miR-4294, hsa-miR-7113-5p,
hsa-miR-6086, hsa-miR-4665-5p, hsa-miR-30c-2-3p, hsa-miR-4641, hsa-miR-3132, hsa-miR-6131, hsa-miR-4311, hsa-miR-6852-5p, hsa-miR-3675-3p, hsa-miR-4803, hsa-miR-545-5p, hsa-miR-382-5p, hsa-miR-3140-3p, hsa-miR-590-5p, hsa-miR-5691, hsa-miR-520g-3p, hsa-miR-4257, hsa-miR-384, hsa-miR-4287, hsa-miR-2682-3p, hsa-miR-4284, hsa-miR-5693, hsa-miR-4717-3p, hsa-miR-621, hsa-miR-216a-3p,
hsa-miR-557, hsa-miR-3189-3p, hsa-miR-328-3p, hsa-miR-206, hsa-miR-485-5p, hsa-miR-3919, hsa-miR-34c-5p, hsa-miR-425-5p, hsa-miR-95-5p, hsa-miR-3921, hsa-miR-6747-5p, hsa-miR-8065, hsa-miR-888-5p, hsa-miR-6873-5p, hsa-miR-3617-5p, hsa-miR-6801-5p, hsa-miR-4645-3p, hsa-miR-541-5p, hsa-miR-6759-3p, hsa-miR-335-5p, hsa-miR-4472, hsa-miR-513b-5p, hsa-miR-548am-3p, hsa-miR-450a-5p, hsa-miR-6887-5p,
hsa-miR-3176, hsa-miR-765, hsa-miR-519e-5p, hsa-miR-4720-3p, hsa-miR-6807-3p, hsa-miR-214-5p, hsa-miR-3156-3p, hsa-miR-513a-5p, hsa-miR-301a-3p, hsa-miR-6070, hsa-miR-6074, hsa-miR-122-5p, hsa-miR-218-5p, hsa-miR-7159-5p, hsa-miR-380-3p, hsa-miR-7856-5p, hsa-miR-302b-5p, hsa-miR-4277, hsa-miR-6083, hsa-miR-378a-5p, hsa-miR-4674, hsa-miR-892c-5p, hsa-miR-5690, hsa-miR-1185-1-3p, hsa-miR-3155a,
hsa-miR-4485-5p, hsa-miR-641, hsa-miR-3650, hsa-miR-759, hsa-miR-302f, hsa-miR-526a-5p, hsa-miR-371b-3p, hsa-miR-4762-3p, hsa-miR-4540, hsa-miR-520a-3p, hsa-miR-148b-3p, hsa-miR-5089-5p, hsa-miR-4748, hsa-miR-6849-3p, hsa-miR-23b-3p, hsa-miR-654-3p, hsa-miR-4297, hsa-miR-6799-3p, hsa-miR-19a-5p, hsa-miR-6855-5p, hsa-miR-6746-5p, hsa-miR-10b-5p, hsa-miR-6855-3p, hsa-miR-4701-5p, hsa-miR-188-3p,
hsa-miR-4672, hsa-miR-554, hsa-miR-137-3p, hsa-miR-606, hsa-miR-581, hsa-miR-548x-3p, hsa-miR-1295b-5p, hsa-miR-588, hsa-miR-6820-5p, hsa-miR-93-3p, hsa-miR-513c-5p, hsa-miR-300, hsa-miR-6799-5p, hsa-miR-337-3p, hsa-miR-3192-5p, hsa-miR-617, hsa-miR-4695-5p, hsa-miR-5006-3p, hsa-miR-1238-3p, hsa-miR-345-3p, hsa-miR-935, hsa-miR-342-5p, hsa-miR-6834-3p, hsa-miR-411-5p, hsa-miR-6507-5p,
hsa-miR-92b-3p, hsa-miR-4653-5p, hsa-miR-5580-3p, hsa-miR-4797-5p, hsa-miR-92a-3p, hsa-miR-6783-3p, hsa-miR-8055, hsa-miR-17-3p, hsa-miR-204-3p, hsa-miR-6804-5p, hsa-miR-30e-5p, hsa-miR-1273h-5p, hsa-miR-8081, hsa-miR-5192, hsa-miR-4307, hsa-miR-2909, hsa-miR-4799-3p, hsa-miR-6820-3p, hsa-miR-4768-3p, hsa-miR-455-3p, hsa-miR-6740-5p, hsa-miR-5008-5p, hsa-miR-6720-5p, hsa-miR-138-2-3p, hsa-miR-4720-5p,
hsa-miR-5196-5p, hsa-miR-567, hsa-miR-505-3p, hsa-miR-1260a, hsa-miR-22-3p, hsa-miR-520d-3p, hsa-miR-6885-3p, hsa-miR-3154, hsa-miR-3177-3p, hsa-miR-99b-5p, hsa-miR-6082, hsa-miR-548h-3p, hsa-miR-4682, hsa-miR-1245a, hsa-miR-1295a, hsa-miR-5681a, hsa-miR-6795-5p, hsa-miR-124-3p, hsa-miR-1278, hsa-miR-4733-3p, hsa-miR-4781-3p, hsa-miR-526b-3p, hsa-miR-1208, hsa-miR-2681-3p, hsa-let-7e-5p,
hsa-miR-4708-5p, hsa-miR-3175, hsa-miR-302e, hsa-miR-548aj-3p, hsa-miR-4723-5p, hsa-miR-6827-3p, hsa-miR-3665, hsa-miR-421, hsa-miR-362-3p, hsa-miR-3119, hsa-miR-4721, hsa-miR-4424, hsa-miR-98-3p, hsa-miR-30b-3p, hsa-miR-8062, hsa-miR-4722-3p, hsa-miR-6734-3p, hsa-miR-143-5p, hsa-miR-208b-5p, hsa-miR-1297, hsa-miR-320c, hsa-miR-4303, hsa-miR-222-3p, hsa-miR-2053, hsa-miR-4506,
hsa-miR-219a-1-3p, hsa-miR-4676-5p, hsa-miR-6893-3p, hsa-miR-6861-5p, hsa-miR-1238-5p, hsa-miR-3934-5p, hsa-miR-4671-3p, hsa-miR-221-3p, hsa-miR-3167, hsa-miR-423-3p, hsa-miR-548d-3p, hsa-miR-3201, hsa-miR-1197, hsa-miR-103a-3p, hsa-miR-4314, hsa-miR-548v, hsa-miR-4716-3p, hsa-miR-671-3p, hsa-miR-6829-3p, hsa-miR-522-5p, hsa-miR-4421, hsa-miR-19a-3p, hsa-miR-802, hsa-miR-4756-5p, hsa-miR-8066,
hsa-miR-3146, hsa-miR-152-5p, hsa-miR-615-3p, hsa-miR-1266-5p, hsa-miR-8085, hsa-miR-302c-5p, hsa-miR-520d-5p, hsa-miR-652-5p, hsa-miR-548at-5p, hsa-miR-6868-3p, hsa-miR-4639-3p, hsa-miR-520h, hsa-miR-6081, hsa-miR-6818-5p, hsa-miR-210-5p, hsa-miR-324-5p, hsa-miR-4729, hsa-miR-5585-5p, hsa-miR-1270, hsa-miR-149-5p, hsa-miR-6884-5p, hsa-miR-4638-3p, hsa-miR-5683, hsa-miR-21-5p, hsa-miR-646,
hsa-miR-190a-5p, hsa-miR-130a-5p, hsa-miR-5696, hsa-miR-504-3p, hsa-miR-5003-5p, hsa-miR-891a-3p, hsa-miR-6793-5p, hsa-miR-5186, hsa-miR-6885-5p, hsa-miR-142-5p, hsa-miR-6841-3p, hsa-miR-1321, hsa-miR-3652, hsa-miR-4698, hsa-miR-760, hsa-miR-7112-5p, hsa-miR-3190-5p, hsa-miR-5680, hsa-miR-195-3p, hsa-miR-3162-5p, hsa-miR-203a-3p, hsa-miR-4520-3p, hsa-miR-526b-5p, hsa-miR-8057, hsa-miR-643,
hsa-miR-371b-5p, hsa-miR-516b-5p, hsa-miR-3179, hsa-miR-30a-3p, hsa-miR-6766-5p, hsa-miR-196a-3p, hsa-miR-410-3p, hsa-miR-625-5p, hsa-miR-328-5p, hsa-miR-583, hsa-miR-302d-5p, hsa-miR-4476, hsa-miR-302b-3p, hsa-miR-1271-3p, hsa-miR-510-3p, hsa-miR-6770-5p, hsa-miR-202-5p, hsa-miR-4666a-3p, hsa-miR-204-5p, hsa-miR-4728-5p, hsa-miR-5011-5p, hsa-miR-3185, hsa-miR-4330, hsa-miR-7-2-3p, hsa-miR-520c-5p,
hsa-miR-7109-5p, hsa-miR-4779, hsa-miR-31-3p, hsa-miR-513a-3p, hsa-miR-548ah-5p, hsa-miR-7155-3p, hsa-miR-3663-3p, hsa-miR-3661, hsa-miR-217-5p, hsa-miR-942-3p, hsa-miR-6742-3p, hsa-miR-6810-3p, hsa-miR-340-3p, hsa-miR-130a-3p, hsa-miR-6861-3p, hsa-miR-15a-3p, hsa-miR-1228-3p, hsa-miR-6075, hsa-miR-1277-5p, hsa-miR-4768-5p, hsa-miR-3934-3p, hsa-miR-6759-5p, hsa-miR-5589-5p, hsa-miR-299-3p, hsa-miR-873-5p,
hsa-miR-4738-3p, hsa-miR-1271-5p, hsa-miR-3137, hsa-miR-5590-3p, hsa-miR-6809-3p, hsa-miR-449c-3p, hsa-miR-4302, hsa-miR-6833-3p, hsa-miR-5189-3p, hsa-miR-552-3p, hsa-miR-190a-3p, hsa-miR-596, hsa-miR-3907, hsa-miR-6726-3p, hsa-miR-3681-3p, hsa-miR-6864-3p, hsa-miR-675-3p, hsa-miR-4496, hsa-miR-6715b-3p, hsa-miR-770-5p, hsa-miR-363-5p, hsa-miR-6893-5p, hsa-miR-424-5p, hsa-miR-6127, hsa-miR-6808-5p,
hsa-miR-5010-5p, hsa-miR-3180-5p, hsa-miR-2355-5p, hsa-miR-4754, hsa-miR-6516-5p, hsa-miR-661, hsa-miR-3689b-3p, hsa-miR-7160-3p, hsa-miR-3117-3p, hsa-miR-888-3p, hsa-miR-6512-5p, hsa-miR-452-3p, hsa-miR-4483, hsa-miR-4447, hsa-miR-664b-3p, hsa-miR-603, hsa-miR-2681-5p, hsa-miR-4732-5p, hsa-miR-5588-5p, hsa-miR-613, hsa-miR-6089, hsa-miR-670-5p, hsa-miR-6821-3p, hsa-miR-197-5p, hsa-miR-876-5p,
hsa-miR-30c-1-3p, hsa-miR-6878-5p, hsa-miR-6757-5p, hsa-miR-6764-5p, hsa-miR-564, hsa-miR-146a-5p, hsa-miR-29b-3p, hsa-miR-3924, hsa-miR-155-3p, hsa-miR-6736-5p, hsa-miR-548aw, hsa-miR-4446-5p, hsa-miR-6782-3p, hsa-miR-6815-5p, hsa-miR-302c-3p, hsa-miR-6076, hsa-miR-612, hsa-miR-4684-5p, hsa-miR-574-5p, hsa-miR-197-3p, hsa-miR-6767-3p, hsa-miR-4510, hsa-miR-545-3p, hsa-miR-7-5p, hsa-miR-1253,
hsa-miR-339-5p, hsa-miR-3916, hsa-miR-382-3p, hsa-miR-4747-3p, hsa-miR-15a-5p, hsa-miR-885-3p, hsa-miR-519b-3p, hsa-miR-3667-5p, hsa-miR-3200-3p, hsa-miR-6506-5p, hsa-miR-605-3p, hsa-miR-1229-5p, hsa-miR-6797-3p, hsa-miR-25-3p, hsa-miR-625-3p, hsa-miR-4251, hsa-miR-670-3p, hsa-miR-4480, hsa-miR-6857-3p, hsa-miR-4736, hsa-miR-4725-5p, hsa-miR-152-3p, hsa-miR-1236-5p, hsa-miR-5587-5p, hsa-miR-4758-5p,
hsa-miR-644a, hsa-miR-4279, hsa-miR-3192-3p, hsa-miR-8069, hsa-miR-769-3p, hsa-miR-4744, hsa-miR-3164, hsa-miR-6858-3p, hsa-miR-6814-5p, hsa-miR-4509, hsa-miR-4725-3p, hsa-miR-6866-5p, hsa-miR-548ao-5p, hsa-miR-363-3p, hsa-miR-378g, hsa-miR-6865-3p, hsa-miR-1207-5p, hsa-miR-6755-5p, hsa-miR-875-5p, hsa-miR-205-3p, hsa-miR-578, hsa-miR-4769-3p, hsa-miR-3187-3p, hsa-miR-4706, hsa-miR-7160-5p,
hsa-miR-4770, hsa-miR-548j-3p, hsa-miR-125b-5p, hsa-miR-619-3p, hsa-miR-501-5p, hsa-miR-30a-5p, hsa-miR-548p, hsa-miR-448, hsa-miR-31-5p, hsa-miR-6876-5p, hsa-miR-134-5p, hsa-miR-4511, hsa-miR-1-5p, hsa-miR-4299, hsa-miR-1264, hsa-miR-4493, hsa-miR-6790-3p, hsa-miR-149-3p, hsa-miR-769-5p, hsa-miR-7976, hsa-miR-106a-5p, hsa-miR-548f-5p, hsa-miR-323b-3p, hsa-miR-299-5p, hsa-miR-29c-3p,
hsa-miR-595, hsa-miR-6779-5p, hsa-miR-93-5p, hsa-miR-558, hsa-miR-6760-5p, hsa-miR-1909-5p, hsa-miR-520b-3p, hsa-miR-330-3p, hsa-miR-329-3p, hsa-miR-6867-3p, hsa-miR-183-5p, hsa-miR-8088, hsa-miR-301a-5p, hsa-miR-1304-3p, hsa-miR-33a-5p, hsa-miR-9-5p, hsa-miR-764, hsa-miR-579-3p, hsa-miR-6801-3p, hsa-miR-766-5p, hsa-miR-570-3p, hsa-miR-92a-2-5p, hsa-miR-302d-3p, hsa-miR-3658, hsa-let-7b-5p,
hsa-miR-744-3p, hsa-miR-4456, hsa-miR-6747-3p, hsa-miR-221-5p, hsa-miR-34b-3p, hsa-miR-552-5p, hsa-miR-187-5p, hsa-miR-16-5p, hsa-miR-512-5p, hsa-miR-3187-5p, hsa-miR-887-5p, hsa-miR-4478, hsa-miR-4477b, hsa-miR-505-5p, hsa-miR-193b-3p, hsa-miR-4679, hsa-miR-6854-5p, hsa-miR-5088-3p, hsa-miR-129-5p, hsa-miR-4437, hsa-miR-6797-5p, hsa-miR-6798-5p, hsa-miR-4664-5p, hsa-miR-4428, hsa-miR-5692a,
hsa-miR-7705, hsa-miR-9500, hsa-miR-212-5p, hsa-miR-6811-3p, hsa-miR-148a-3p, hsa-miR-4487, hsa-miR-3678-3p, hsa-miR-6837-5p, hsa-miR-4468, hsa-miR-6499-3p, hsa-miR-4518, hsa-let-7c-5p, hsa-miR-532-5p, hsa-miR-590-3p, hsa-miR-877-5p, hsa-miR-6515-3p, hsa-miR-98-5p, hsa-miR-1307-3p, hsa-miR-208a-5p, hsa-miR-7108-3p, hsa-miR-4668-5p, hsa-miR-548ax, hsa-miR-4774-5p, hsa-miR-4306, hsa-miR-145-5p,
hsa-miR-371a-5p, hsa-miR-4653-3p, hsa-miR-1288-5p, hsa-miR-3163, hsa-miR-6791-3p, hsa-miR-636, hsa-miR-3689c

microRNA set: RNA degradation
